Organism: Mus musculus
Source: Alliance of Genome Resources curated wild-type expression
Aspect: anatomical structure

Genes expressed here (4):
- Sftpd: (TS28, western) PMID:23590306
- Sftpa1: (TS28, western) PMID:23590306
- Sftpc: (TS28, western) PMID:23590306
- Sftpb: (TS28, western) PMID:23590306

Structure: lung surfactant
Identifier: EMAPA:36551
Parent terms: is a respiratory system fluid or secretion
